Organism: Mus musculus
Source: MSigDB 2026.2.Mm, Mammalian Phenotype Ontology

Members (78):
- Slurp1 (secreted Ly6/Plaur domain containing 1)
- Socs1 (suppressor of cytokine signaling 1)
- Cers4 (ceramide synthase 4)
- Tnfaip3 (tumor necrosis factor, alpha-induced protein 3)
- Grhl3 (grainyhead like transcription factor 3)
- Cd109 (CD109 antigen)
- Gsdma3 (gasdermin A3)
- Pkp3 (plakophilin 3)
- Lrig1 (leucine-rich repeats and immunoglobulin-like domains 1)
- Elovl3 (ELOVL fatty acid elongase 3)
- Col17a1 (collagen, type XVII, alpha 1)
- Traf3ip2 (TRAF3 interacting protein 2)
- Awat2 (acyl-CoA wax alcohol acyltransferase 2)
- Zdhhc21 (zinc finger, DHHC domain containing 21)
- Aox4 (aldehyde oxidase 4)
- Ncoa6 (nuclear receptor coactivator 6)
- Asb1 (ankyrin repeat and SOCS box-containing 1)
- Slc27a4 (solute carrier family 27 (fatty acid transporter), member 4)
- Ripk4 (receptor-interacting serine-threonine kinase 4)
- Krt76 (keratin 76)
- Brd4 (bromodomain containing 4)
- Krt2 (keratin 2)
- Egfr (epidermal growth factor receptor)
- Hbegf (heparin-binding EGF-like growth factor)
- Dsc1 (desmocollin 1)
- Col7a1 (collagen, type VII, alpha 1)
- Ctsl (cathepsin L)
- Stard7 (StAR related lipid transfer domain containing 7)
- St14 (suppression of tumorigenicity 14 (colon carcinoma))
- Card14 (caspase recruitment domain family, member 14)
- Svep1 (sushi, von Willebrand factor type A, EGF and pentraxin domain containing 1)
- Lmna (lamin A)
- Ttc7 (tetratricopeptide repeat domain 7)
- Sgpp1 (sphingosine-1-phosphate phosphatase 1)
- Cldn1 (claudin 1)
- Sharpin (SHANK-associated RH domain interacting protein)
- Ppard (peroxisome proliferator activator receptor delta)
- Pbk (PDZ binding kinase)
- Hoxa13 (homeobox A13)
- Zdhhc13 (zinc finger, DHHC domain containing 13)
- Tmpo (thymopoietin)
- Shh (sonic hedgehog signaling molecule)
- Sgk3 (serum/glucocorticoid regulated kinase 3)
- Cdk11b (cyclin dependent kinase 11B)
- Fst (follistatin)
- Rassf9 (Ras association (RalGDS/AF-6) domain family (N-terminal) member 9)
- Sfn (stratifin)
- Il1rn (interleukin 1 receptor antagonist)
- Dgat1 (diacylglycerol O-acyltransferase 1)
- Syne2 (spectrin repeat containing, nuclear envelope 2)
- Cst6 (cystatin E/M)
- Paqr3 (progestin and adipoQ receptor family member III)
- Flg (filaggrin)
- Dsg4 (desmoglein 4)
- Fgfr2 (fibroblast growth factor receptor 2)
- Uros (uroporphyrinogen III synthase)
- Gtf2ird1 (general transcription factor II I repeat domain-containing 1)
- Cisd2 (CDGSH iron sulfur domain 2)
- Irf2 (interferon regulatory factor 2)
- Relb (Relb proto-oncogene, NFKB subunit)
- Krt9 (keratin 9)
- Trp63 (transformation related protein 63)
- Gba1 (glucosylceramidase beta 1)
- Mapk9 (mitogen-activated protein kinase 9)
- Sp6 (trans-acting transcription factor 6)
- Ikbkg (inhibitor of kappaB kinase gamma)
- Dsg3 (desmoglein 3)
- Ppp1r13l (protein phosphatase 1, regulatory subunit 13 like)
- Blmh (bleomycin hydrolase)
- Hr (Hr, lysine demethylase and nuclear receptor corepressor)
- Fbxo11 (F-box protein 11)
- Rhbdf2 (rhomboid 5 homolog 2)
- Irf6 (interferon regulatory factor 6)
- Kdf1 (keratinocyte differentiation factor 1)
- Chuk (conserved helix-loop-helix ubiquitous kinase)
- Ctse (cathepsin E)
- Scd1 (stearoyl-Coenzyme A desaturase 1)
- Gjb3 (gap junction protein, beta 3)

Set: MP_THICK_EPIDERMIS
increase in the width of the epidermal cell layer in the skin
Exact source: MP:0001219
